TGIF2LY (TGFB induced factor homeobox 2 like Y-linked)
Homo sapiens, ChEA3, GTEx co-expression library

Content: the 300 genes whose expression follows the factor's most closely across GTEx samples

Co-expressed genes (300):
FAM47B, DDX53, PPP1R2C, CCER1, ACRV1, LINC00658, GTSF1, CCDC87, SPATA32, SPACA1, CHCT1, DEUP1, FNDC11, CDIPTOSP, ROPN1, KDM4D, TGIF2LX, LINC01815, PFN4, RPL10L, FAM217A, TSGA13, TTTY12, CCDC42, FAM221B,
CABYR, YBX2, CXorf66, MAEL, SPATA19, SPACA7, LYZL4, CCDC158, ZPBP, SPATA16, NUTM1, BTG4, PHF7, SPATA4, FANCD2OS, PABPC3, FAM47C, SUN5, FBXO24, CBLL2, COX8C, TSACC, DYNLRB2, LYZL2, HDGFL1,
CCDC116, ROPN1B, TULP2, CYLC1, SPATA33, C9orf43, C1orf56, FAM170A, TBATA, TPD52L3, ARL13A, LINC01095, MARCHF11, C16orf90, IZUMO2, CFAP184, CALR3, GGN, FAM186B, PSD2-AS1, SYCE3, LINC00301, SPACA3, DDI1, PPP3R2,
SPACA4, ERICH6, SOX30, RSPH6A, AGBL5, LRRC27, GK2, LINC02901, DRC5, DRC10, DNAAF8, SPA17, RNF113B, TMEM225B, RBMXL2, CATSPERZ, ROPN1L, HSF2BP, C16orf95, EFCAB6, DSCR8, HSF5, ZPBP2, LEF1-AS1, MCHR2-AS1,
ACRBP, CCDC54, PRKACG, UBE2DNL, SPINK2, SLC9B1, SPANXN3, ADAM32, LINC01729, IL13, LINC00347, PDHA2, RNF32, IZUMO4, PDCL2, LINC00567, ACTRT3, ZC2HC1C, ADAM30, SMKR1, CATSPERT, ADAM29, KLHL10, REC114, CCDC182,
LYZL1, LINC00927, PIH1D2, TTLL13, ERICH2, PPM1G, ODF2, C16orf96, BOD1L2, PCSK4, C11orf65, MIR663AHG, LEMD1, TEX56P, PRSS54, LCA5L, LINC01525, TTC29, CASC16, SPATA31G1, SPATA17, TMCO2, TCP11, MARCHF10, ACR,
TEX51, LRRC18, ACTL7B, TMEM210, CMTM2, BPIFA3, TEKT3, ADAD1, ABHD1, DIAPH3-AS2, LINC01471, MROH2B, SPMAP2, ZFAND4, KIRREL3-AS2, NT5C1B, EQTN, ADAM18, PHKG2, CCDC169, LINC01191, INSL6, ZBTB20-AS1, CETN1, CFAP206,
ZMYND10, LINC00851, SORCS3-AS1, CCDC157, CT83, FTMT, KRABD1, GARIN1B, TMEM239, MOV10L1, SPDYA, CIMIP4, PPP1R2B, KIF2B, SEPTIN12, FAM47A, TEX55, IQUB, LINC02369, GARIN5A, PAPOLB, C20orf141, UBL4B, FKBP6, RPL39L,
SHCBP1L, TMEM270, CCDC62, PGK2, LDHC, CFAP97D1, PRPS1L1, SPESP1, SUN3, BOLL, NUP210L, TCP10L, AURKC, TSGA10, TBL2, AKAP14, ADIG, TEX38, IGSF11-AS1, C2orf78, SPATA31F1, TTLL10, OR2H1, LRRC36, RFPL3S,
GOLGA2P9, CSMD2-AS1, DRICH1, CCDC27, LINC01304, ZNRF4, PCYT2, C12orf42, MLF1, DAB1-AS1, CCDC89, SSMEM1, SPATA22, CCDC136, RNF133, H1-7, SLCO6A1, DRC7, OAZ3, CT62, LRWD1, PROCA1, ZNF541, LRRIQ3, LRRC74A,
LINC01584, CFAP107, CFAP210, MISFA, DDX4, LINC01491, GAPDHS, PWRN2, CATSPERD, ZC3H11D, WDR87, DDX20, UBE2L5, SPMIP5, DNAJC5G, HORMAD2, CIMIP2C, SLC6A16, SPZ1, HMGB4, C4orf17, C1orf94, RGSL1, PHACTR2-AS1, EXD1,
SCP2D1, PRM1, TTC23L, LIN28A, BRDT, TKTL2, TSBP1, CATSPERG, CCDC110, ADAD2, CCDC185, TSSK4, SPATS1, IRAG1-AS1, KCTD19, FAM228A, TXNDC8, SMG7-AS1, IHO1, RNF148, RNASE11, ODAD4, TMPRSS12, EID3, LINC01682
